Set: SMD1
Species: Saccharomyces cerevisiae
Database: YeastEnrichr library PPI Hubs BioGRID 2018
Set type: interaction partners of the named gene

Genes (61):
AAR2, ARO8, BRR1, BRR2, CBC2, CEF1, CLF1, CUS1, CWC2, CWC21, DHH1, EST1, LEA1, LOS1, LOT5, LSM2, LSM4, LSM8, LUC7, MLP2, MPT5, MSL5, MUD1, MUD2, NAM7,
NAM8, PRP11, PRP19, PRP21, PRP3, PRP31, PRP39, PRP40, PRP6, PRP8, PRP9, PUF2, PXA2, QDR3, RAV1, SAC7, SEC39, SLU7, SMB1, SMD2, SMD3, SME1, SMX2, SMX3, SNU114,
SNU56, SNU66, SNU71, SPB4, SSB2, STO1, SYF1, ULP1, VAM6, YHC1, YNL092W
